Disease: Nephrogenic Fibrosing Dermopathy
Species: Rattus norvegicus
Database: Rat Genome Database disease ontology annotations
Description: A chronic, acquired, idiopathic, progressive eruption of the skin that occurs in the context of RENAL FAILURE. It is sometimes accompanied by systemic fibrosis. The pathogenesis seems to be multifactorial, with postulated involvement of circulating fibrocytes. There is a strong association between this disorder and the use of gadolinium-based contrast agents.
Identifier: DOID:9007889
Synonyms: Nephrogenic Fibrosing Dermopathies; Nephrogenic Systemic Fibroses; Nephrogenic Systemic Fibrosis
Parent terms: is a skin disease; is a Fibrosis
Evidence codes: IEP expression pattern; ISO sequence orthology

Genes annotated directly (5):
- Acta2 (actin alpha 2, smooth muscle): ISO from CTD PMID:20570839
- Mmp2 (matrix metallopeptidase 2): ISO PMID:20708474
- Ccl7 (C-C motif chemokine ligand 7): IEP PMID:19131226
- Mmp9 (matrix metallopeptidase 9): ISO PMID:20708474
- Col1a1 (collagen type I alpha 1 chain): ISO from CTD PMID:20570839

Shown not to apply (1):
- Cav1 (caveolin 1): no association, ISO PMID:23051628
